# Acute Subdural Hematoma

Organism: Homo sapiens
Source: Rat Genome Database disease ontology annotations
Evidence codes: EXP inferred from experiment; IDA direct assay; ISO sequence orthology

Accumulation of blood in the SUBDURAL SPACE with acute onset of neurological symptoms. Symptoms may include loss of consciousness, severe HEADACHE, and deteriorating mental status.

Genes annotated directly (3):
- F7 (coagulation factor VII): EXP from CTD PMID:12503044
- EPO (erythropoietin): treatment, IDA PMID:23415790
- KCNN4 (potassium calcium-activated channel subfamily N member 4): treatment, ISO PMID:15379997

Identifier: DOID:9007622
Synonyms: acute subdural hematomas; acute subdural hemorrhage
Parent terms: is a Subdural Hematoma
